GO term: hyaluronan synthase activity
Species: Macaca mulatta
Database: Gene Ontology annotations
Description: Catalysis of the reaction: UDP-D-glucuronate + UDP-N-acetyl-D-glucosamine = [beta-N-acetyl-D-glucosaminyl-(1->4)-beta-D-glucuronosyl-(1->3)](n) + 2n UDP.
Identifier: GO:0050501
Parent terms: is a UDP-glycosyltransferase activity; is a hexosyltransferase activity
Aspect: molecular function
Evidence codes: IBA biological aspect of ancestor; IEA electronic annotation; ISS sequence or structural similarity

Genes annotated directly (3):
- HAS1 (hyaluronan synthase 1): enables, IBA; IEA
- HAS2 (hyaluronan synthase 2): enables, IBA; IEA; ISS
- HAS3 (hyaluronan synthase 3): enables, IBA; IEA
